GO term: polyubiquitin modification-dependent protein binding
Species: Schizosaccharomyces pombe
Database: Gene Ontology annotations
Description: Binding to a protein upon poly-ubiquitination of the target protein.
Identifier: GO:0031593
Parent terms: is a modification-dependent protein binding
Child terms with annotated genes: K48-linked polyubiquitin modification-dependent protein binding (3); K63-linked polyubiquitin modification-dependent protein binding (1)
Aspect: molecular function
Evidence codes: IBA biological aspect of ancestor; IDA direct assay; IEA electronic annotation; TAS traceable author statement

Genes annotated directly (7):
- ucp7 (UBA/TPR/DNAJ domain protein Ucp7): enables, TAS PMID:12672455
- swi10 (DNA repair endonuclease non-catalytic (ERCC1) subunit Swi10): enables, IDA PMID:11584278
- ucp3 (GTPase-activating protein Ucp3): enables, TAS PMID:12672455
- mud1 (UBA domain protein Mud1): enables, IDA PMID:11584278
- ucp8 (UBA/EH/EF hand domain protein Ucp8): enables, TAS PMID:12672455
- ucp6 (UBA domain protein Ucp6): enables, TAS PMID:12672455
- dsk2 (ubiquitin domain-containing protein Dsk2): enables, IDA PMID:11584278; IBA; IEA

Genes annotated directly: enables, IBA (5):
rhp23, npl4, SPOM_SPBC1E8.02, ufd1, cdc48

Further genes annotated to more specific terms (3):
sst2, SPOM_SPAC17C9.11C, rpn10
